# hexadecanal metabolic process

Organism: Homo sapiens
Source: Gene Ontology annotations
Aspect: biological process
Evidence codes: IDA direct assay

The chemical reactions and pathways involving hexadecanal, the C16 straight chain aldehyde.

Genes annotated directly (1):
- ALDH3A2 (aldehyde dehydrogenase 3 family member A2): involved in, IDA PMID:25047030

Identifier: GO:0046458
Synonyms: hexadecanal metabolism
Parent terms: is a aldehyde metabolic process
